Set: PI(16:0/18:0)
Species: Homo sapiens
Database: Harmonizome dataset HMDB Metabolites of Enzymes
Link: http://www.hmdb.ca/metabolites/HMDB09781
Set type: metabolite
Association: protein-metabolite associations by manual literature curation
Measurement: association by literature curation

Genes (80):
PLCD1, PLCXD2, PITPNB, PLCZ1, PIK3CG, PITPNA, ATP11C, PIGM, ATP8B2, ATP11A, ATP8B4, PLEKHA8, ATP8B3, PIGO, PIP4P2, ATP10A, PLCB4, PIGY, PLCXD3, PTEN, PLSCR2, PIP4P1, PIGT, PIGG, PIGZ,
ATP10B, ATP8A1, PITPNM1, PIGN, PLSCR4, ATP8B1, PIGF, PITPNC1, ATP9A, PLA1A, PTDSS2, PIGA, PLSCR1, PLCG2, PLCXD1, PIGH, PITPNM3, ASAP1, INPP5D, PREX1, ATP11B, PIGC, PLSCR5, PLCH1, PIGW,
ATP10D, PLCB3, PIK3CB, ATP8A2, PIGS, PIK3CA, PLSCR3, PLTP, PTDSS1, PIGV, PISD, PIGX, PLCB2, PLCH2, PLCD4, ACAP1, CAVIN2, PIGL, PIGQ, PITPNM2, PIGB, PIK3C3, PLCB1, PLCE1, INPPL1,
PLCG1, PLCD3, TPTE2, PIK3CD, PIGU
